# snRNA transcription

Organism: Macaca mulatta
Source: Gene Ontology annotations
Aspect: biological process
Evidence codes: IBA biological aspect of ancestor; IEA electronic annotation

The synthesis of small nuclear RNA (snRNA) from a DNA template.

Genes annotated directly (3):
- RPAP2 (RNA polymerase II associated protein 2): involved in, IBA; IEA
- SNAPC2 (small nuclear RNA activating complex polypeptide 2): involved in, IEA
- USPL1 (ubiquitin specific peptidase like 1): involved in, IEA

Further genes annotated to more specific terms (12):
- ELL (elongation factor for RNA polymerase II)
- ELL2 (elongation factor for RNA polymerase II 2)
- ELL3 (elongation factor for RNA polymerase II 3)
- F6TR90
- ICE1 (interactor of little elongation complex ELL subunit 1)
- ICE2 (interactor of little elongation complex ELL subunit 2)
- POLR3B (RNA polymerase III subunit B)
- SNAPC1 (small nuclear RNA activating complex polypeptide 1)
- SNAPC3 (small nuclear RNA activating complex polypeptide 3)
- SNAPC4 (small nuclear RNA activating complex polypeptide 4)
- SNAPC5 (small nuclear RNA activating complex polypeptide 5)
- ZC3H8 (zinc finger CCCH-type containing 8)

Identifier: GO:0009301
Parent terms: is a DNA-templated transcription; is a snRNA metabolic process
Child terms with annotated genes: snRNA transcription by RNA polymerase II (11); snRNA transcription by RNA polymerase III (9)
